Saccharopolyspora erythraea NRRL 2338: curated Gene Ontology annotations
Source: UniProt-GOA
Evidence codes: EXP inferred from experiment; IDA direct assay; IMP mutant phenotype; IPI physical interaction; ISS sequence or structural similarity

C-methyltransferase activity (molecular function, GO:0008169)
- SACE_3721 (Geranyl diphosphate 2-C-methyltransferase): enables, ISS PMID:18492804

DNA-binding transcription activator activity (molecular function, GO:0001216)
- SACE_2077 (Transcriptional regulator (DNA-binding protein)): enables, IPI with RefSeq:NC_009142.1 PMID:18685110

L-tryptophan 2,3-dioxygenase activity (molecular function, GO:0004833)
- kynA (Tryptophan 2,3-dioxygenase): enables, ISS

NADP binding (molecular function, GO:0050661)
- eryK (Erythromycin C-12 hydroxylase): enables, IDA PMID:7849045

S-adenosylmethionine-dependent methyltransferase activity (molecular function, GO:0008757)
- eryG (Erythromycin 3''-O-methyltransferase): enables, IMP PMID:2185226
- SACE_3721: enables, ISS PMID:18492804

glycerol kinase activity (molecular function, GO:0004370)
- glpK (Glycerol kinase): enables, ISS

heme binding (molecular function, GO:0020037)
- eryK: enables, IDA PMID:7849045
- eryF (6-deoxyerythronolide B hydroxylase): enables, IDA PMID:15824115
- kynA: enables, ISS

hexosyltransferase activity (molecular function, GO:0016758)
- eryCIII (3-alpha-mycarosylerythronolide B desosaminyl transferase): enables, IDA PMID:15303858

iron ion binding (molecular function, GO:0005506)
- eryF: enables, IDA PMID:15824115

monooxygenase activity (molecular function, GO:0004497)
- eryK: enables, IMP PMID:8416893
- eryF: enables, IDA PMID:15824115

oxidoreductase activity, acting on paired donors, with incorporation or reduction of molecular oxygen, NAD(P)H as one donor, and incorporation of one atom of oxygen (molecular function, GO:0016709)
- eryK: enables, IDA PMID:7849045

terpene synthase activity (molecular function, GO:0010333)
- SACE_3722 (2-methylisoborneol synthase): enables, ISS PMID:18492804

transcription cis-regulatory region binding (molecular function, GO:0000976)
- SACE_2077: enables, IPI with RefSeq:NC_009142.1 PMID:18685110

antibiotic biosynthetic process (biological process, GO:0017000)
- eryG: involved in, IMP PMID:2185226
- eryCIII: involved in, IDA PMID:15303858

erythromycin biosynthetic process (biological process, GO:1901115)
- eryF: involved in, IDA PMID:1732208

glycerol metabolic process (biological process, GO:0006071)
- glpK: involved in, ISS

macrolide biosynthetic process (biological process, GO:0033068)
- eryK: involved in, IDA PMID:7849045; involved in, IMP PMID:8416893

methylation (biological process, GO:0032259)
- eryG: involved in, IMP PMID:2185226

negative regulation of DNA-templated transcription (biological process, GO:0045892)
- glnR (Transcriptional regulator): involved in, EXP PMID:24931311

positive regulation of DNA-templated transcription (biological process, GO:0045893)
- SACE_2077: involved in, EXP PMID:18685110
- glnR: involved in, EXP PMID:24931311

terpene metabolic process (biological process, GO:0042214)
- SACE_3721: involved in, IDA PMID:18492804
- SACE_3722: involved in, IDA PMID:18492804

cell septum (cellular component, GO:0030428)
- ssgB (Sporulation-specific cell division protein SsgB): located in, ISS

protein-DNA complex (cellular component, GO:0032993)
- SACE_2077: part of, IPI with RefSeq:NC_009142.1 PMID:18685110
